# decreased circulating testosterone level

Organism: Mus musculus
Source: Mouse Genome Informatics, Mammalian Phenotype annotations of single-gene genotypes

reduction in the blood concentration of a potent androgen that promotes development of male secondary sex characteristics and the development of spermatozoa and may regulate sexual desire and help maintain bone and muscle health in both males and females

Genes whose perturbation gives this phenotype (51):
- Cyp17a1 (cytochrome P450, family 17, subfamily a, polypeptide 1): Cyp17a1<tm1Vpap>/Cyp17a1<+> PMID:15890676
- Cdkn1b (cyclin dependent kinase inhibitor 1B): Cdkn1b<tm1Ako>/Cdkn1b<tm1Ako> PMID:16014817
- Gprc6a (G protein-coupled receptor, family C, group 6, member A): Gprc6a<tm1Ldq>/Gprc6a<tm1Ldq> PMID:19050760
- Lin28a (lin-28 homolog A): Lin28a<tm1Egm>/Lin28a<tm1Egm> PMID:23378032
- Ghr (growth hormone receptor): Ghr<tm1Jjk>/Ghr<tm1Jjk> PMID:10067829
- Cux1 (cut-like homeobox 1): Cux1<tm2Ejn>/Cux1<tm2Ejn> PMID:11839809; Cux1<tm2Ejn>/Cux1<+> PMID:11839809
- Ncoa1 (nuclear receptor coactivator 1): Ncoa1<tm1.1Hkaw>/Ncoa1<tm1.1Hkaw> PMID:15312245
- Adra1b (adrenergic receptor, alpha 1b): Adra1b<tm1Cta>/Adra1b<tm1Cta> PMID:17951539
- Nr3c1 (nuclear receptor subfamily 3, group C, member 1): Nr3c1<tm1Dage>/Nr3c1<tm1Dage> PMID:19017639; Nr3c1<tm1Dage>/Nr3c1<+> PMID:19017639
- Pepd (peptidase D): Pepd<dal>/Pepd<dal> PMID:18821597
- Irs2 (insulin receptor substrate 2): Irs2<tm1Mfw>/Irs2<tm1Mfw> PMID:11014193
- Fshr (follicle stimulating hormone receptor): Fshr<tm1Saco>/Fshr<tm1Saco> PMID:10775161; Fshr<tm1Saco>/Fshr<+> PMID:9811848; Fshr<tm1Saco>/Fshr<tm1Saco> PMID:11466221
- Srgap3 (SLIT-ROBO Rho GTPase activating protein 3): Srgap3<tm1.1Zi>/Srgap3<tm1.1Zi> PMID:22820399
- Plekha1 (pleckstrin homology domain containing A1): Plekha1<Gt(ROSA)82Sor>/Plekha1<Gt(ROSA)82Sor> PMID:19056881
- Esr1 (estrogen receptor 1 (alpha)): Esr1<tm1Ksk>/Esr1<tm1Ksk> PMID:17495854
- Safb (scaffold attachment factor B): Safb<tm1So>/Safb<tm1So> PMID:15798188; Safb<tm1So>/Safb<+> PMID:15798188
- Usp26 (ubiquitin specific peptidase 26): Usp26<tm1Smoc>/Y PMID:30561524
- Brdt (bromodomain, testis-specific): Brdt<tm1a(EUCOMM)Wtsi>/Brdt<tm1a(EUCOMM)Wtsi> PMID:26994494
- ww1: ww1/ww1 PMID:12955145
- Nr5a2 (nuclear receptor subfamily 5, group A, member 2): Nr5a2<tm1Auw>/Nr5a2<+> PMID:17289919
- Sgpl1 (sphingosine phosphate lyase 1): Sgpl1<Gt(ROSA)78Sor>/Sgpl1<Gt(ROSA)78Sor> PMID:19056881
- Ggt1 (gamma-glutamyltransferase 1): Ggt1<tm1Zuk>/Ggt1<tm1Zuk> PMID:11089562
- Ddr2 (discoidin domain receptor family, member 2): Ddr2<slie>/Ddr2<slie> PMID:18483174
- Npepps (aminopeptidase puromycin sensitive): Npepps<goku>/Npepps<goku> PMID:11376114
- Wwox (WW domain-containing oxidoreductase): Wwox<tm1Ria>/Wwox<tm1Ria> PMID:18974271
- Magel2 (MAGE family member L2): Magel2<tm1Stw>/Magel2<+> PMID:19172181
- Alk (anaplastic lymphoma kinase): Alk<tm1.1Rhp>/Alk<tm1.1Rhp> PMID:25955180
- Nr1h3 (nuclear receptor subfamily 1, group H, member 3): Nr1h3<tm1Djm>/Nr1h3<tm1Djm> PMID:17341595
- Lhb (luteinizing hormone beta): Lhb<tm1Kmr>/Lhb<tm1Kmr> PMID:15569941
- Kiss1 (KiSS-1 metastasis-suppressor): Kiss1<tm1Coll>/Kiss1<tm1Coll> PMID:17563351
- Gata4 (GATA binding protein 4): Gata4<tm1.1Jmol>/Gata4<tm1.1Jmol> PMID:30793514
- Egr1 (early growth response 1): Egr1<tm1Pch>/Egr1<tm1Pch> PMID:9440815
- Otx1 (orthodenticle homeobox 1): Otx1<tm1Asim>/Otx1<tm1Asim> PMID:9477321
- Gnrhr (gonadotropin releasing hormone receptor): Gnrhr<hh>/Gnrhr<hh> PMID:15625238; Gnrhr<Gt(181A6)Cmhd>/Gnrhr<Gt(181A6)Cmhd> PMID:20068010; Gnrhr<tm1(GNRHR1)Xen>/Gnrhr<tm1(GNRHR1)Xen> PMID:23632635
- Prokr2 (prokineticin receptor 2): Prokr2<tm1Api>/Prokr2<tm1Api> PMID:16537498
- Lhx9 (LIM homeobox protein 9): Lhx9<tm1Lmgd>/Lhx9<tm1Lmgd> PMID:10706291
- Tent5d (terminal nucleotidyltransferase 5D): Tent5d<em1Adki>/Y PMID:38909026
- Lhcgr (luteinizing hormone/choriogonadotropin receptor): Lhcgr<tm1Hht>/Lhcgr<tm1Hht> PMID:11145748; Lhcgr<tm1Zmlei>/Lhcgr<tm1Zmlei> PMID:11145749; Lhcgr<tm1Zmlei>/Lhcgr<+> PMID:11145749
- Vip (vasoactive intestinal polypeptide): Vip<tm1Clw>/Vip<tm1Clw> PMID:17592029
- Dhh (desert hedgehog): Dhh<tm1Amc>/Dhh<tm1Amc> PMID:11090455
- Lep (leptin): Lep<ob>/Lep<ob> PMID:12000791
- Ar (androgen receptor): Ar<tm4(AR)Dmr>/Y PMID:16981011; Ar<tm1.1Jdz>/Y PMID:16326839; Ar<tm1.1Jdz>/Y PMID:17317769; 1 more
- Bmi1 (Bmi1 proto-oncogene, polycomb ring finger): Bmi1<tm1Brn>/Bmi1<tm1Brn> PMID:29559852
- Cdkn2c (cyclin dependent kinase inhibitor 2C): Cdkn2c<tm1Bbd>/Cdkn2c<tm1Bbd> PMID:11287627
- Csnk1g2 (casein kinase 1, gamma 2): Csnk1g2<em1Xidw>/Csnk1g2<em1Xidw> PMID:33206046
- Cga (glycoprotein hormones, alpha subunit): Cga<tm1Sac>/Cga<tm1Sac> PMID:7544315
- Kiss1r (KISS1 receptor): Kiss1r<tm1Coll>/Kiss1r<tm1Coll> PMID:14573733; Kiss1r<tm1Rla>/Kiss1r<tm1Rla> PMID:17595229
- Npr1 (natriuretic peptide receptor 1): Npr1<tm1Mae>/Npr1<tm1Mae> PMID:10537139
- Nhlh2 (nescient helix loop helix 2): Nhlh2<tm1Irk>/Nhlh2<tm1Irk> PMID:9090387
- Csf1 (colony stimulating factor 1 (macrophage)): Csf1<op>/Csf1<op> PMID:8828834
- Ndufa13 (NADH:ubiquinone oxidoreductase subunit A13): Ndufa13<em1Nju>/Ndufa13<+> PMID:35312628

Identifier: MP:0002780
Synonyms: reduced circulating testosterone level
Parent terms: is a abnormal circulating testosterone level; is a decreased circulating hormone level
